GO term: glutamate-tRNA ligase activity
Species: Danio rerio
Database: Gene Ontology annotations
Description: Catalysis of the reaction: ATP + L-glutamate + tRNA(Glu) = AMP + diphosphate + L-glutamyl-tRNA(Glu).
Identifier: GO:0004818
Synonyms: glutamyl-tRNA synthetase activity
Parent terms: is a aminoacyl-tRNA ligase activity
Aspect: molecular function
Evidence codes: IBA biological aspect of ancestor; IEA electronic annotation; ISS sequence or structural similarity

Genes annotated directly (2):
- eprs1 (glutamyl-prolyl-tRNA synthetase 1): enables, IEA
- ears2 (glutamyl-tRNA synthetase 2, mitochondrial): enables, IEA; ISS; IBA
